Organism: Canis lupus familiaris
Source: miRDB v6.0
Method: targets predicted by MirTarget, scored from 50 to 100; a score above 80 is most likely real

Predicted targets, score 80 to 90 (144):
ABHD18, ADCY9, ADGRB3, AFG3L2, AFTPH, AP1G1, ARSD, ATMIN, ATP2B2, B3GNT5, B4GALT1, B4GALT4, BCL2L11, BCL2L13, BHLHE40, BTBD3, C37H2orf69, CA8, CBLB, CDC42BPA, CDON, CHKA, CHMP1B, CLASP1, CLOCK,
CNR1, CNTNAP4, CPD, CRIM1, CYSLTR1, DCK, DHX57, DLG2, DMXL2, DNASE1L3, DSC1, ESM1, EXOC6, FBXO33, FBXO34, FSD1L, GLCE, GOLGA1, GPD1L, GSTCD, HIC2, HOXA1, ITGB8, JAK2, KIAA1210,
KLF6, KLHL29, KLRG1, KPNA1, KPNB1, LAMP2, LHX9, LMO1, LOC100682968, LOC100686484, LOC100688940, LOC479185, LOC480491, LOC481675, LOC484341, LOC484933, LOC485143, LRBA, LRRN1, LSM8, MAMDC2, MB21D2, MBOAT1, MED8, METAP1,
MFSD6, MIER3, MYBPC1, NCOA2, NELFA, NIPAL4, NMNAT3, NTMT2, NWD2, OPA1, OTOGL, OTUD4, PDXDC1, PEAK1, PHACTR4, PHTF2, PKNOX2, PLCL2, PLCXD2, PNISR, POLQ, POLR3B, PPP3R1, PRRC2C, RAB11FIP2,
RAD21, RBM26, REPS2, RIN2, RNF145, RNF169, RNF20, RPS6KB1, RUFY3, SCEL, SEC24A, SEC24C, SELENOF, SERPINB10, SFMBT1, SLC35F3, SNAP25, SNX31, SOWAHA, SPTLC1, SRP9, ST8SIA4, SYT16, TAB3, TBPL1,
TCERG1, THRB, TNFRSF11B, TOM1L1, TSC22D2, UBE2D3, UBXN7, USP42, VANGL1, VPS26A, WSB1, XRRA1, ZBTB4, ZBTB41, ZDHHC7, ZFAND5, ZFP36L1, ZKSCAN5, ZNF655

Predicted targets, score 90 to 100 (78):
- HAO1 (hydroxyacid oxidase 1)
- NEXMIF (neurite extension and migration factor)
- EEF1E1 (eukaryotic translation elongation factor 1 epsilon 1)
- SIM1 (SIM bHLH transcription factor 1)
- SAMHD1 (SAM and HD domain containing deoxynucleoside triphosphate triphosphohydrolase 1)
- KLHL42 (kelch like family member 42)
- DCBLD2 (discoidin, CUB and LCCL domain containing 2)
- YIPF6 (Yip1 domain family member 6)
- HIPK3 (homeodomain interacting protein kinase 3)
- SIPA1L2 (signal induced proliferation associated 1 like 2)
- ITSN2 (intersectin 2)
- BCLAF1 (BCL2 associated transcription factor 1)
- NEK7 (NIMA related kinase 7)
- CEP20 (centrosomal protein 20)
- SEMA4G (semaphorin 4G)
- NUS1 (NUS1 dehydrodolichyl diphosphate synthase subunit)
- DNAJC13 (DnaJ heat shock protein family (Hsp40) member C13)
- MIDEAS (mitotic deacetylase associated SANT domain protein)
- BAZ2B (bromodomain adjacent to zinc finger domain 2B)
- EPC2 (enhancer of polycomb homolog 2)
- OSBPL3 (oxysterol binding protein like 3)
- ATP2B1 (ATPase plasma membrane Ca2+ transporting 1)
- LOC119863909 (protocadherin alpha 13)
- SESN3 (sestrin 3)
- CLVS1 (clavesin 1)
- WDR82 (WD repeat domain 82)
- RBBP7 (RB binding protein 7, chromatin remodeling factor)
- SRSF7 (serine and arginine rich splicing factor 7)
- PPFIA1 (PTPRF interacting protein alpha 1)
- RALGAPB (Ral GTPase activating protein non-catalytic subunit beta)
- ABI3BP (ABI family member 3 binding protein)
- NOTCH2 (notch receptor 2)
- LOX (lysyl oxidase)
- SGPP1 (sphingosine-1-phosphate phosphatase 1)
- RLF (RLF zinc finger)
- CDYL (chromodomain Y like)
- RAD21L1 (RAD21 cohesin complex component like 1)
- PITPNB (phosphatidylinositol transfer protein beta)
- ZIC3 (Zic family member 3)
- HSP90B1 (heat shock protein 90 beta family member 1)
- CREBRF (CREB3 regulatory factor)
- CHIC1 (cysteine rich hydrophobic domain 1)
- DEPTOR (DEP domain containing MTOR interacting protein)
- DDX3X (DEAD-box helicase 3 X-linked)
- NLN (neurolysin)
- ZBTB43 (zinc finger and BTB domain containing 43)
- IPO8 (importin 8)
- LOC111089960 (protocadherin alpha-7)
- GSKIP (GSK3B interacting protein)
- RNMT (RNA guanine-7 methyltransferase)
- SLC4A10 (solute carrier family 4 member 10)
- C2CD5 (C2 calcium dependent domain containing 5)
- PALS1 (protein associated with LIN7 1, MAGUK p55 family member)
- SLAIN2 (SLAIN motif family member 2)
- TTC39B (tetratricopeptide repeat domain 39B)
- SLITRK1 (SLIT and NTRK like family member 1)
- SLC25A37 (solute carrier family 25 member 37)
- ZNF800 (zinc finger protein 800)
- PAX5 (paired box 5)
- ZFP36L2 (ZFP36 ring finger protein like 2)
- CBX7 (chromobox 7)
- USP33 (ubiquitin specific peptidase 33)
- PROX1 (prospero homeobox 1)
- ZNF454 (zinc finger protein 454)
- TMEM94 (transmembrane protein 94)
- SPRY4 (sprouty RTK signaling antagonist 4)
- LOC119863934 (protocadherin alpha-12-like)
- GBE1 (1,4-alpha-glucan branching enzyme 1)
- HYCC2 (hyccin PI4KA lipid kinase complex subunit 2)
- PRTG (protogenin)
- ANAPC16 (anaphase promoting complex subunit 16)
- LARP4 (La ribonucleoprotein 4)
- OSBPL8 (oxysterol binding protein like 8)
- XPO7 (exportin 7)
- KLF15 (KLF transcription factor 15)
- SPIRE1 (spire type actin nucleation factor 1)
- NOVA1 (NOVA alternative splicing regulator 1)
- KIF3B (kinesin family member 3B)

Transcript models since retired from RefSeq, score 80 or more (423):
XM_014106579, XM_014110105, XM_014106297, XM_005626932, XM_005619523, XM_851068, XM_014110752, XM_014110453, XM_014110104, XM_544931, XM_005621999, XM_014106375, XM_005639043, XM_005638653, XM_005636637, XM_005628821, XM_014113307, XM_531937, XM_005639412, XM_014106588, XM_014117069, XM_014117619, XM_014109774, XM_005640065, XM_547151,
XM_005633420, XM_014117773, XM_005639405, XM_014117898, XM_014111596, XM_014117114, XM_005639411, XM_005625371, XM_005632058, XM_014111042, XM_014116671, XM_005629173, XM_005638474, XM_014113199, XM_014110635, XM_005631704, XM_014111856, XM_005630996, XM_005628642, XM_014106367, XM_005635053, XM_005618053, XM_005619520, XM_014107070, XM_014120280,
XM_014111992, XM_535270, XM_014112149, XM_014110283, XM_014109223, XM_014107348, XM_014117117, XM_005629372, XM_003435590, XM_014114206, XM_014108110, XM_005637389, XM_005640714, XM_535503, XM_005637005, XM_003432483, XM_014119810, XM_014117832, XM_014110101, XM_005639413, XM_005638137, XM_005627992, XM_005641148, XM_005639416, XM_014117998,
XM_005634019, XM_014115478, XM_014106586, XM_014121457, XM_014118601, XM_005641188, XM_014118014, XM_014111988, XM_014110108, XM_014110749, XM_014111078, XM_014118015, XM_014113316, XM_005618057, XM_014113317, XM_014110759, XM_845564, XM_538441, XM_014119368, XM_014119578, XM_005636618, XM_005619521, XM_005632429, XM_014114203, XM_005624697,
XM_014111645, XM_005635049, XM_005618773, XM_014110951, XM_014120519, XM_005638649, XM_014111989, XM_005623774, XM_005622625, XM_545567, XM_005636537, XM_014116720, XM_014122810, XM_005625370, XM_014119019, XM_014115529, XM_005631982, XM_014112153, XM_005634726, XM_014118812, XM_532635, XM_014116297, XM_014122527, XM_014114205, XM_014121566,
XM_005639575, XM_005636534, XM_014106376, XM_005619522, XM_014110755, XM_014112707, XM_014118118, XM_005628641, XM_014115525, XM_548891, XM_014110097, XM_014109225, XM_005619519, XM_005630329, XM_014115528, XM_014110243, XM_014112744, XM_005621857, XM_014117575, XM_014115502, XM_014111644, XM_014121097, XM_005621032, XM_538509, XM_014109232,
XM_005629168, XM_014108525, XM_014107730, XM_014114204, XM_014112132, XM_005620305, XM_014110096, XM_005615259, XM_005621117, XM_014110916, XM_005623010, XM_014117612, XM_005632159, XM_847511, XM_005639408, XM_005638651, XM_014111993, XM_005621031, XM_005637543, XM_005639419, XM_005641189, XM_014110904, XM_005641507, XM_005633422, XM_005617325,
XM_014118170, XM_014119990, XM_014110455, XM_014111847, XM_005639441, XM_849133, XM_014109411, XM_014111065, XM_014122535, XM_014119427, XM_005638648, XM_005638646, XM_005632428, XM_014110758, XM_014111722, XM_005639415, XM_005618052, XM_014107731, XM_005630424, XM_005618050, XM_005639406, XM_005635051, XM_014106369, XM_014119366, XM_014122534,
XM_014115955, XM_014120520, XM_003432014, XM_014111991, XM_014111703, XM_005639046, XM_005640216, XM_005639409, XM_014110095, XM_005638154, XM_005617404, XM_014110450, XM_014115526, XM_005639759, XM_005633417, XM_014110950, XM_535225, XM_014114251, XM_014110099, XM_014112833, XM_005633506, XM_005617190, XM_005634725, XM_014112907, XM_003432964,
XM_014106587, XM_005627663, XM_005622295, XM_540138, XM_014109771, XM_005632162, XM_005621897, XM_005617191, XM_014107950, XM_014106589, XM_005637407, XM_014117613, XM_014119017, XM_005639414, XM_014110102, XM_014121269, XM_005632339, XM_014122532, XM_547259, XM_003432745, XM_005618654, XM_014106298, XM_005632426, XM_005638652, XM_014110094,
XM_005630426, XM_005628822, XM_005635055, XM_014121096, XM_014119576, XM_014119018, XM_005629425, XM_014107734, XM_005621998, XM_014112147, XM_003435000, XM_014109221, XM_003639531, XM_005621118, XM_014121400, XM_014111041, XM_014119573, XM_014122112, XM_005635052, XM_014110753, XM_014112155, XM_005638136, XM_005637392, XM_014112735, XM_014115530,
XM_014107724, XM_014122526, XM_003435528, XM_014114867, XM_005619039, XM_014110107, XM_005621996, XM_005627008, XM_014111721, XM_005619524, XM_536535, XM_005638644, XM_014108745, XM_005632338, XM_014113306, XM_005630310, XM_005622971, XM_545499, XM_005630995, XM_014107725, XM_005618049, XM_005641187, XM_538412, XM_005633505, XM_014119361,
XM_005633423, XM_014118810, XM_014109885, XM_014109773, XM_014111987, XM_545071, XM_005633416, XM_005619598, XM_014110757, XM_014120281, XM_014112134, XM_005633418, XM_005617187, XM_005623424, XM_005629169, XM_849396, XM_005639418, XM_014117387, XM_005636636, XM_014106719, XM_537352, XM_014110100, XM_014119274, XM_844506, XM_014110103,
XM_005639410, XM_014115625, XM_014111857, XM_546261, XM_014119142, XM_005632163, XM_005615530, XM_014111720, XM_005628655, XM_014117926, XM_539006, XM_014122399, XM_005621856, XM_014112716, XM_005622532, XM_851357, XM_014110754, XM_014110706, XM_005640396, XM_014111039, XM_014107738, XM_014119572, XM_014107071, XM_014107721, XM_014109189,
XM_534311, XM_005636171, XM_005617189, XM_014116864, XM_014112830, XM_005636535, XM_005638541, XM_546000, XM_014112144, XM_005618058, XM_005626930, XM_014118809, XM_014114207, XM_005623518, XM_014111060, XM_535289, XM_005641432, XM_005639045, XM_014118119, XM_005628656, XM_014110751, XM_014114868, XM_005618051, XM_005635021, XM_542729,
XM_014109410, XM_014109231, XM_005634283, XM_014108761, XM_014109378, XM_005621858, XM_005634723, XM_014114985, XM_005622620, XM_014109233, XM_005639044, XM_014111077, XM_005639439, XM_014116296, XM_005618816, XM_014106568, XM_014110087, XM_014106296, XM_005633419, XM_014106368, XM_014113315, XM_005635054, XM_005617705, XM_014110106, XM_014110098,
XM_005640209, XM_014106943, XM_014112077, XM_014106590, XM_005615929, XM_014119365, XM_014119119, XM_005627009, XM_005639417, XM_005632425, XM_014107732, XM_540941, XM_005629310, XM_005629180, XM_014121095, XM_014116148, XM_543973, XM_005628606, XM_014121567, XM_005630010, XM_014109224, XM_014110756, XM_005617188

microRNA: cfa-miR-181c
